Organism: Drosophila melanogaster
Source: FlyEnrichr library GO Biological Process GeneRIF Predicted zscore
Set type: genes predicted for the term from their co-expression with genes already linked to it

Genes (24):
asl, asun, ball, Bub3, BubR1, Caf1-55, Cdc6, CoRest, Cul1, dup, ebi, FLASH, Gen, His2Av, Klp67A, Mcm10, mod(mdg4), Pbp49, pea, polo, polybromo, Prp40, Ran, sub

Set: male meiosis chromosome separation (GO:0051308)
